Organism: Caenorhabditis elegans
Source: WormEnrichr library GO Biological Process 2018
Set type: genes annotated to a Gene Ontology biological process

Genes (16):
egl-19, exp-1, inpp-1, mec-15, msp-38, msp-77, pat-3, pat-4, pbo-4, pbo-5, ser-5, stim-1, unc-112, unc-22, unc-26, unc-89

Gene list: positive regulation of muscle contraction (GO:0045933)
